Disease: Weight Gain
Species: Homo sapiens
Database: DisGeNET, curated associations
UMLS: C0043094
Class: Finding

Associated genes (102):
- DNAH11 (dynein axonemal heavy chain 11): score 0.40; CTD; 1 papers
- ACADM (acyl-CoA dehydrogenase medium chain): score 0.30; CTD; 1 papers
- AHR (aryl hydrocarbon receptor): score 0.30; CTD; 2 papers
- ANXA2 (annexin A2): score 0.30; CTD; 1 papers
- ANXA5 (annexin A5): score 0.30; CTD; 1 papers
- APBB2 (amyloid beta precursor protein binding family B member 2): score 0.30; CTD; 1 papers
- APP (amyloid beta precursor protein): score 0.30; CTD; 1 papers
- STS (steroid sulfatase): score 0.30; CTD; 1 papers
- BCAT1 (branched chain amino acid transaminase 1): score 0.30; CTD; 1 papers
- CALM1 (calmodulin 1): score 0.30; CTD; 1 papers
- CAV1 (caveolin 1): score 0.30; CTD; 1 papers
- CD36 (CD36 molecule (CD36 blood group)): score 0.30; CTD; 1 papers
- CNR1 (cannabinoid receptor 1): score 0.30; CTD; 1 papers
- CTSD (cathepsin D): score 0.30; CTD; 1 papers
- CYP2D6 (cytochrome P450 family 2 subfamily D member 6 (gene/pseudogene)): score 0.30; CTD; 1 papers
- ACE (angiotensin I converting enzyme): score 0.30; CTD; 1 papers
- AKR1C2 (aldo-keto reductase family 1 member C2): score 0.30; CTD; 1 papers
- DYNC1LI2 (dynein cytoplasmic 1 light intermediate chain 2): score 0.30; CTD; 1 papers
- DRD2 (dopamine receptor D2): score 0.30; CTD; 1 papers
- EZH2 (enhancer of zeste 2 polycomb repressive complex 2 subunit): score 0.30; CTD; 1 papers
- FBLN2 (fibulin 2): score 0.30; CTD; 1 papers
- FGF1 (fibroblast growth factor 1): score 0.30; CTD; 1 papers
- GH1 (growth hormone 1): score 0.30; CTD; 1 papers
- GNB3 (G protein subunit beta 3): score 0.30; CTD; 1 papers
- GRB14 (growth factor receptor bound protein 14): score 0.30; CTD; 1 papers
- GSN (gelsolin): score 0.30; CTD; 1 papers
- HTR2C (5-hydroxytryptamine receptor 2C): score 0.30; CTD; 2 papers
- IGFBP5 (insulin like growth factor binding protein 5): score 0.30; CTD; 1 papers
- IDO1 (indoleamine 2,3-dioxygenase 1): score 0.30; CTD; 1 papers
- KCNMA1 (potassium calcium-activated channel subfamily M alpha 1): score 0.30; CTD; 1 papers
- KCNMB1 (potassium calcium-activated channel subfamily M regulatory beta subunit 1): score 0.30; CTD; 1 papers
- LBP (lipopolysaccharide binding protein): score 0.30; CTD; 1 papers
- LEP (leptin): score 0.30; CTD; 8 papers
- LEPR (leptin receptor): score 0.30; CTD; 1 papers
- MAP4 (microtubule associated protein 4): score 0.30; CTD; 1 papers
- MAPT (microtubule associated protein tau): score 0.30; CTD; 1 papers
- ME1 (malic enzyme 1): score 0.30; CTD; 1 papers
- MEST (mesoderm specific transcript): score 0.30; CTD; 1 papers
- MMP2 (matrix metallopeptidase 2): score 0.30; CTD; 1 papers
- MMP12 (matrix metallopeptidase 12): score 0.30; CTD; 1 papers
- MYO1B (myosin IB): score 0.30; CTD; 1 papers
- MYO10 (myosin X): score 0.30; CTD; 1 papers
- NDUFB9 (NADH:ubiquinone oxidoreductase subunit B9): score 0.30; CTD; 1 papers
- NID1 (nidogen 1): score 0.30; CTD; 1 papers
- NPR3 (natriuretic peptide receptor 3): score 0.30; CTD; 1 papers
- OXT (oxytocin/neurophysin I prepropeptide): score 0.30; CTD; 1 papers
- PIK3CA (phosphatidylinositol-4,5-bisphosphate 3-kinase catalytic subunit alpha): score 0.30; CTD; 1 papers
- POMC (proopiomelanocortin): score 0.30; CTD; 2 papers
- PPARD (peroxisome proliferator activated receptor delta): score 0.30; CTD; 1 papers
- PRPS1 (phosphoribosyl pyrophosphate synthetase 1): score 0.30; CTD; 1 papers
- RFNG (RFNG O-fucosylpeptide 3-beta-N-acetylglucosaminyltransferase): score 0.30; CTD; 1 papers
- RPL28 (ribosomal protein L28): score 0.30; CTD; 1 papers
- RPS8 (ribosomal protein S8): score 0.30; CTD; 1 papers
- RPS28 (ribosomal protein S28): score 0.30; CTD; 1 papers
- RYK (receptor like tyrosine kinase): score 0.30; CTD; 1 papers
- SPARC (secreted protein acidic and cysteine rich): score 0.30; CTD; 1 papers
- SPTBN1 (spectrin beta, non-erythrocytic 1): score 0.30; CTD; 1 papers
- TNF (tumor necrosis factor): score 0.30; CTD; 1 papers
- TPM4 (tropomyosin 4): score 0.30; CTD; 1 papers
- VIM (vimentin): score 0.30; CTD; 1 papers
- SORBS2 (sorbin and SH3 domain containing 2): score 0.30; CTD; 1 papers
- IQGAP1 (IQ motif containing GTPase activating protein 1): score 0.30; CTD; 1 papers
- LARGE1 (LARGE xylosyl- and glucuronyltransferase 1): score 0.30; CTD; 1 papers
- ADIPOQ (adiponectin, C1Q and collagen domain containing): score 0.30; CTD; 1 papers
- GDF15 (growth differentiation factor 15): score 0.30; CTD; 1 papers
- ABCG1 (ATP binding cassette subfamily G member 1): score 0.30; CTD; 1 papers
- FEZ2 (fasciculation and elongation protein zeta 2): score 0.30; CTD; 1 papers
- LPGAT1 (lysophosphatidylglycerol acyltransferase 1): score 0.30; CTD; 1 papers
- RAMP2 (receptor activity modifying protein 2): score 0.30; CTD; 1 papers
- SLU7 (spliceosome associated SLU7): score 0.30; CTD; 1 papers
- FSTL1 (follistatin like 1): score 0.30; CTD; 1 papers
- MAPRE1 (microtubule associated protein RP/EB family member 1): score 0.30; CTD; 1 papers
- FBXO21 (F-box protein 21): score 0.30; CTD; 1 papers
- PALLD (palladin, cytoskeletal associated protein): score 0.30; CTD; 1 papers
- MPRIP (myosin phosphatase Rho interacting protein): score 0.30; CTD; 1 papers
- ARHGEF12 (Rho guanine nucleotide exchange factor 12): score 0.30; CTD; 1 papers
- PRKD3 (protein kinase D3): score 0.30; CTD; 1 papers
- CLIC4 (CLIC family member 4): score 0.30; CTD; 1 papers
- SIPA1L1 (signal induced proliferation associated 1 like 1): score 0.30; CTD; 1 papers
- SETBP1 (SET binding protein 1): score 0.30; CTD; 1 papers
- COPG2 (coat protein complex I subunit gamma 2): score 0.30; CTD; 1 papers
- PYCARD (PYD and CARD domain containing): score 0.30; CTD; 1 papers
- SEPSECS (Sep (O-phosphoserine) tRNA:Sec (selenocysteine) tRNA synthase): score 0.30; CTD; 1 papers
- INSIG2 (insulin induced gene 2): score 0.30; CTD; 2 papers
- IPO11 (importin 11): score 0.30; CTD; 1 papers
- ZDHHC2 (zDHHC palmitoyltransferase 2): score 0.30; CTD; 1 papers
- PCYOX1 (prenylcysteine oxidase 1): score 0.30; CTD; 1 papers
- GHRL (ghrelin and obestatin prepropeptide): score 0.30; CTD; 1 papers
- ZWILCH (zwilch kinetochore protein): score 0.30; CTD; 1 papers
- VPS13D (vacuolar protein sorting 13 homolog D): score 0.30; CTD; 1 papers
- FGGY (FGGY carbohydrate kinase domain containing): score 0.30; CTD; 1 papers
- NDC1 (NDC1 transmembrane nucleoporin): score 0.30; CTD; 1 papers
- STIM2 (stromal interaction molecule 2): score 0.30; CTD; 1 papers
- FTO (FTO alpha-ketoglutarate dependent dioxygenase): score 0.30; CTD; 1 papers
- TSEN2 (tRNA splicing endonuclease subunit 2): score 0.30; CTD; 1 papers
- HDHD2 (haloacid dehalogenase like hydrolase domain containing 2): score 0.30; CTD; 1 papers
- SESTD1 (SEC14 and spectrin domain containing 1): score 0.30; CTD; 1 papers
- OSBPL8 (oxysterol binding protein like 8): score 0.30; CTD; 1 papers
- NEK7 (NIMA related kinase 7): score 0.30; CTD; 1 papers
- CAVIN1 (caveolae associated protein 1): score 0.30; CTD; 1 papers
- METRNL (meteorin like, glial cell differentiation regulator): score 0.30; CTD; 1 papers
- HYCC2 (hyccin PI4KA lipid kinase complex subunit 2): score 0.30; CTD; 1 papers
